# MP_INCREASED_PROSTAGLANDIN_LEVEL

Organism: Mus musculus
Source: MSigDB 2026.2.Mm, Mammalian Phenotype Ontology

increase in the amount in the body of any of a class of mediators with effects of vasodilation, vasoconstriction, and smooth muscle stimulation

Members (13):
Dusp1, Hpgd, Alox5, Ptgis, Ptgs2, Ptgs1, Acsl4, Mmp9, Alox5ap, Xpa, Apoe, Fads1, Apc

Exact source: MP:0009814
